Organism: Homo sapiens
Source: Enrichr library GTEx Tissues V8 2023
Set type: genes expressed above or below average in a tissue or tissue sample
Resource: https://gtexportal.org/home/

Up-regulated or higher (100):
- ACTG2 (actin gamma 2, smooth muscle)
- ADAM33 (ADAM metallopeptidase domain 33)
- ANKFY1 (ankyrin repeat and FYVE domain containing 1)
- ARHGEF25 (Rho guanine nucleotide exchange factor 25)
- ATP2B4 (ATPase plasma membrane Ca2+ transporting 4)
- BAG2 (BAG cochaperone 2)
- BMP3 (bone morphogenetic protein 3)
- BTC (betacellulin)
- CAB39L (calcium binding protein 39 like)
- CACNA1C (calcium voltage-gated channel subunit alpha1 C)
- CACNA1H (calcium voltage-gated channel subunit alpha1 H)
- CDK8 (cyclin dependent kinase 8)
- CHRM2 (cholinergic receptor muscarinic 2)
- CNN1 (calponin 1)
- COL24A1 (collagen type XXIV alpha 1 chain)
- COL6A1 (collagen type VI alpha 1 chain)
- CSRP1 (cysteine and glycine rich protein 1)
- DCP1B (decapping mRNA 1B)
- DHX35 (DEAH-box helicase 35)
- DPT (dermatopontin)
- EML1 (EMAP like 1)
- FBXL22 (F-box and leucine rich repeat protein 22)
- FOXF1 (forkhead box F1)
- FOXP2 (forkhead box P2)
- FZD7 (frizzled class receptor 7)
- GALR2 (galanin receptor 2)
- GDNF (glial cell derived neurotrophic factor)
- GJC1 (gap junction protein gamma 1)
- GLB1L2 (galactosidase beta 1 like 2)
- GLP2R (glucagon like peptide 2 receptor)
- HAND1 (heart and neural crest derivatives expressed 1)
- HAND2 (heart and neural crest derivatives expressed 2)
- HDAC4 (histone deacetylase 4)
- HLX (H2.0 like homeobox)
- HMCN2 (hemicentin 2)
- HOXB3 (homeobox B3)
- HOXD10 (homeobox D10)
- HOXD11 (homeobox D11)
- HOXD12 (homeobox D12)
- HOXD13 (homeobox D13)
- ILK (integrin linked kinase)
- KCNMA1 (potassium calcium-activated channel subfamily M alpha 1)
- KCNQ4 (potassium voltage-gated channel subfamily Q member 4)
- KIZ (kizuna centrosomal protein)
- KLHL23 (kelch like family member 23)
- LIMS2 (LIM zinc finger domain containing 2)
- LRCH2 (leucine rich repeats and calponin homology domain containing 2)
- LRIG1 (leucine rich repeats and immunoglobulin like domains 1)
- LRRC3 (leucine rich repeat containing 3)
- MAB21L2 (mab-21 like 2)
- MASP1 (MBL associated serine protease 1)
- METTL24 (methyltransferase like 24)
- MID1 (midline 1)
- MRGPRF (MAS related GPR family member F)
- MYH11 (myosin heavy chain 11)
- MYL6 (myosin light chain 6)
- MYL9 (myosin light chain 9)
- MYLK (myosin light chain kinase)
- NKX2-3 (NK2 homeobox 3)
- NKX3-2 (NK3 homeobox 2)
- NME4 (NME/NM23 nucleoside diphosphate kinase 4)
- NRP2 (neuropilin 2)
- NT5DC3 (5'-nucleotidase domain containing 3)
- NTSR1 (neurotensin receptor 1)
- NXN (nucleoredoxin)
- PBX3 (PBX homeobox 3)
- PDE3B (phosphodiesterase 3B)
- PDLIM7 (PDZ and LIM domain 7)
- PDZRN4 (PDZ domain containing ring finger 4)
- PGM5 (phosphoglucomutase 5)
- PHOX2B (paired like homeobox 2B)
- PLA2G2C (phospholipase A2 group IIC)
- PLEKHO1 (pleckstrin homology domain containing O1)
- PLXNB3 (plexin B3)
- PNCK (pregnancy up-regulated nonubiquitous CaM kinase)
- PTBP2 (polypyrimidine tract binding protein 2)
- PTCHD1 (patched domain containing 1)
- PTGFRN (prostaglandin F2 receptor inhibitor)
- RAB23 (RAB23, member RAS oncogene family)
- RGS10 (regulator of G protein signaling 10)
- RNF150 (ring finger protein 150)
- ROR2 (ROR family WNT receptor 2)
- SAXO6 (stabilizer of axonemal microtubules 6)
- SEMA3A (semaphorin 3A)
- SLC5A7 (solute carrier family 5 member 7)
- SMTN (smoothelin)
- SPOP (speckle type BTB/POZ protein)
- SSC5D (scavenger receptor cysteine rich family member with 5 domains)
- STON1 (stonin 1)
- STON1-GTF2A1L (STON1-GTF2A1L readthrough)
- SYNM (synemin)
- TACR2 (tachykinin receptor 2)
- TBC1D1 (TBC1 domain family member 1)
- TES (testin LIM domain protein)
- TGFB1I1 (transforming growth factor beta 1 induced transcript 1)
- TIPE1 (TNF alpha induced protein 8 like 1)
- TMTC2 (transmembrane O-mannosyltransferase targeting cadherins 2)
- TSPAN11 (tetraspanin 11)
- TSPAN2 (tetraspanin 2)
- ZACN (zinc activated ion channel)

Set: Colon - Sigmoid Female 60-69
